# Knee joint valgus deformity

Organism: Homo sapiens
Source: Enrichr library DisGeNET
Set type: genes associated with a disease
Resource: https://www.disgenet.org

Genes (69):
EIF2AK3 EVC KIF7 COL2A1 CTNS NSD1 RAB23 HSPG2 IDUA SFRP4 GLB1 GHRHR ATRX LIFR TRPV4 COL9A3 CYP19A1 ACAN TBL2 ELN CLCN7 MCTP2 SERPINH1 CBS BPNT2
NKX3-2 CTC1 EXT1 LONP1 VPS13B TGFB1 ORC1 COMP DYNC2LI1 LIMK1 PEPD IARS2 MATN3 CLIP2 NOTCH2 GTF2I ZBTB20 FLNA OCRL ARSB ATP7A CA2 RAB33B GALNS GTF2IRD1
COL11A1 MEGF8 KIF22 DYM CHST3 EVC2 HBB BAZ1B RFC2 SHOX IFIH1 MMP13 GLI1 COL9A1 EXT2 TNFSF11 GNPTG CPT2 COL9A2
